# ZIC3 (Zic family zinc finger 3)

Organism: Homo sapiens
Source: ChEA3 tissue library, muscle
Content: genes co-expressed with the factor in samples of this tissue

Co-expressed genes (300):
HMX1, SEPTIN3, ZIC2, PLAC1, HNRNPA1, ZIC5, DSG2, RBM11, HOXB9, CDX2, BEND4, CDC7, LMX1B, RP5-862P8.2, RPS2, HOXD13, DNMT3B, FANCI, DLX4, BEX5, IRS4, SCML2, GSTM3P1, RP6-24A23.6, MNX1,
TOMM20, BARHL2, NKX2-1, UTF1, CDT1, PDX1, NUP62CL, FOXA3, SFTA3, PRSS16, HMGN1, PHF6, CSNK1E, CARMIL3, NKX2-8, SPDYC, HOXB8, CKMT1B, EXO1, FOXB1, FANCD2, HOXD10, LBR, RPS4X, RPL4,
RP11-746P2.3, BLM, MYT1, CBX2, RADX, DMBX1, EEF1G, NR5A1, BCOR, SLAIN1, LIN28B, FANCA, NHLH2, MAP7D2, RFC5, UPF3B, SLC7A3, PABIR2, CNOT6, LRCH2, GLA, EDARADD, CRYGD, FOXC1, PAX2,
SMC1A, DHFR, NMU, PARP1, PSIP1, TICRR, H1-0, TIMELESS, SPIN4, KHDRBS1, RNF138, HOXD11, LIG1, PHF21B, TCOF1, HMX2, RRP1B, TUBB2B, CDC25A, RAC3, NUP210, GRID2IP, CHTF18, SEPTIN6, CDK2,
ANKRD34B, NUDT10, HMGN2, SULT4A1, MCM3, FAM199X, RPL7A, PHGDH, DSC2, SP9, VHL, AGBL5, CKMT1A, FOXG1, NKX2-2, MYBL2, RBBP4, DTL, NCAPG2, NEMP1, SMARCD1, EIF2S3, CASP2, DUSP9, CELSR3,
H2BW1, RFC3, GFI1, FOXRED2, RAD54L, CDCA7, RMI2, EME1, SYCP2L, CALCB, RNASEH2A, CAMSAP3, PAICS, JPT2, RHOV, ZNF503, ASF1B, CBY2, CDK1, SMARCC1, KIF5C, TLX1, USP1, RPS6KA1, B4GALT6,
USH1G, RAD51AP1, NUP205, DDX12P, RPL5, CENPH, ZWINT, LARGE2, MCM4, NKX2-4, SYNGR4, PRSS30P, ARF1, HDAC1, RP11-819M15.2, RP11-22B23.1, HIC2, GLB1L2, HOOK1, JAKMIP1, RCC2, MAD2L1, CDC6, DDX11, PRDM13,
NCAPD3, RFC2, TROAP, RHBDL3, TP73, DONSON, E2F2, EFNA2, GFRA3, RAB6D, CDC45, YWHAE, ARHGAP19, RPL36A, MSH6, SALL4, HAUS6, RBBP7, GINS1, HNRNPA3, FBL, GAD1, HOXA1, BLMH, POLD1,
HEY1, MAP7, MAGEB2, BARX2, KCNQ2, GPR27, TLE3, PRR35, MIS18A, RECQL4, ESPL1, SFXN1, ZBTB33, FANCG, MSH2, NUSAP1, EN2, FMR1, NUP133, SNX10, KLRG2, GDI1, TSPAN6, PKMYT1, BEX2,
RHPN1, PMAIP1, MCM2, NONO, ASNS, RFC4, TP53, C2orf72, SSRP1, ERO1B, PRR14, VANGL2, MCM10, CAMKV, PRC1, FAM89A, RUMY4, ATAD5, MSANTD3-TMEFF1, CD19, IPO9, FOXI3, E2F5, PTGES3, GLO1,
DLL3, AP000936.1, THOC3, GPRASP2, MAPK8IP2, NASP, BORA, RP11-599J14.2, TFAP2C, IQGAP3, FOXP4, CDCA5, NHSL3, EBF4, AGK, RPS7, SRSF11, GMCL1, PHF8, SUPT16H, HDAC2, RPL8, YARS1, NUCKS1, ZNF24,
PRR5-ARHGAP8, SMIM45, RP11-423H2.1, CCT4, SRP9, HNRNPD, P2RX2, SLC18B1, TMEM106C, RDM1, DCLRE1A, TMPO, MMD2, TOPBP1, GTPBP3, KNTC1, LLNLF-173C4.2, CBS, ATP12A, RPS3A, HPRT1, RNF40, PCNA, NIPSNAP1, HACD3
